Organism: Escherichia coli K-12
Source: Gene Ontology annotations
Aspect: molecular function
Evidence codes: IDA direct assay; IEA electronic annotation; IMP mutant phenotype

Genes annotated directly (7):
- folA (dihydrofolate reductase): enables, IDA PMID:14717591; IMP PMID:9012674; IEA
- gmd (GDP-mannose 4,6-dehydratase): enables, IEA
- cysJ (sulfite reductase, flavoprotein subunit): enables, IMP PMID:10860732
- gabD: enables, IDA PMID:20174634
- argC (N-acetylglutamylphosphate reductase): enables, IEA
- rfaD (ADP-L-glycero-D-mannoheptose 6-epimerase): enables, IDA PMID:11313358
- fcl (GDP-L-fucose synthase): enables, IEA

GO term: NADP+ binding
Binding to the oxidized form, NADP+, of nicotinamide-adenine dinucleotide phosphate, a coenzyme involved in many redox and biosynthetic reactions.
Identifier: GO:0070401
Synonyms: NADP (oxidized) binding; oxidized NADP binding; oxidized nicotinamide adenine dinucleotide phosphate binding
Parent terms: is a anion binding; is a NADP binding
